# MPP1

Organism: Homo sapiens
Source: Harmonizome dataset Pathway Commons Protein-Protein Interactions
Set type: interacting protein
Association: protein-protein associations from low-throughput or high-throughput protein-protein interaction data
Measurement: association by data aggregation

membrane protein, palmitoylated 1, 55kDa. This gene encodes the prototype of the membrane-associated guanylate kinase (MAGUK) family proteins. MAGUKs interact with the cytoskeleton and regulate cell proliferation, signaling pathways, and intercellular junctions. The encoded protein is an extensively palmitoylated membrane phosphoprotein containing a PDZ domain, a Src homology 3 (SH3) motif, and a guanylate kinase domain. This gene product interacts with various cytoskeletal proteins and cell junctional proteins in different tissue and cell types, and may be involved in the regulation of cell shape, hair cell development, neural patterning of the retina, and apico-basal polarity and tumor suppression pathways in non-erythroid cells. Multiple transcript variants encoding different isoforms have been found for this gene. [provided by RefSeq, Oct 2009] (NCBI Entrez Gene Database, 4354)

Genes (416):
AARS1, ABCF1, ACACA, ACLY, ACOT13, ACTBL2, ACTN4, ACTR3, AFDN, AHNAK, AIMP2, AKR1C1, ALDH1B1, ALDOA, ALYREF, AMOTL2, ANP32B, ANXA1, ANXA2, AP2A1, AP2A2, AP2B1, AP2M1, APOBEC3C, ARF6,
ARHGEF1, ARL2, ARPC3, ARPC4, ATP5F1A, ATP5F1B, ATP5F1C, ATP6V1B2, BAG2, BAG6, BMP2K, BROX, BZW2, C1QBP, CACYBP, CAND1, CAP1, CAPZA1, CAPZB, CBX3, CCT2, CCT4, CCT5, CELF2, CFL1,
CKAP5, CLIC2, CLIC5, CLNS1A, CLTB, CLTC, CNN2, CNOT1, COMT, COPB1, COPE, CORO1B, CORO1C, CPNE1, CPSF6, CPSF7, CSNK2A1, CSNK2B, DAB2, DDX1, DDX18, DDX47, DDX6, DHX15, DHX30,
DIAPH1, DIMT1, DLD, DNAJB1, ECPAS, EEF1B2, EEF2, EFTUD2, EIF2S3, EIF3B, EIF3F, EIF3K, EIF4A1, EIF4H, EIF5, EIF5A2, EIF5B, ELAVL1, EMG1, ENO1, EPB41, EPN1, EPS15, ERBIN, ERLIN2,
ESYT1, ESYT2, FARSB, FAU, FDFT1, FEN1, FERMT3, FLNA, FLNB, FLOT1, FLOT2, FN1, FSCN1, FUS, G6PD, GADD45A, GALE, GAR1, GART, GDI2, GLRX3, GLUD1, GMPS, GNAI3, GSK3B,
GSTK1, GSTO1, GTPBP4, GYPC, H1-5, H2AC1, H2AZ2, H2BC11, H2BC12L, HADHA, HDAC1, HMGA1, HMGB1, HMGB2, HNF4A, HNRNPD, HNRNPDL, HNRNPF, HNRNPH2, HNRNPK, HSPA1B, HSPA5, HSPG2, IDI1, IGF2BP3,
IGF2R, ILF3, ILK, IMPDH2, IPO4, IPO5, IQGAP1, ITGA4, ITGA5, ITGAV, ITGB1, KANK2, KARS1, KCTD17, KIDINS220, KPNA2, KPNB1, KRT1, KRT10, KRT18, KRT2, KRT31, KRT5, LASP1, LCP1,
LDHA, LDHB, LGALS1, LRBA, LRRC59, LSM12, MACF1, MAP4, MAPRE1, MCM2, MCM3, MCM6, MDH2, MDN1, MRPL13, MRPS23, MRPS28, MRPS34, MRPS6, MRTO4, MSN, MYH10, MYH9, MYL12B, MYL4,
MYL6, NAA15, NACA, NAPA, NAPG, NARS1, NAT10, NCBP1, NDUFA2, NDUFA5, NDUFA9, NDUFS3, NDUFV2, NECAP2, NHP2, NOP58, NPM1, NR1H2, NUCLEOLIN, NUP155, NUP205, NUP210, OLA1, OPTN, PA2G4,
PAFAH1B2, PAICS, PALS2, PCNA, PDAP1, PDCD10, PDCD5, PDHB, PDIA6, PDLIM5, PELP1, PFKL, PFKP, PGAM5, PGK1, PHB1, PHGDH, PI4KA, PICALM, PKM, POLR1C, POLR2C, PPID, PPP1CA, PPP2CA,
PPP2R1A, PRDX3, PRDX6, PRKCB, PRMT1, PRMT5, PRPF19, PRPF4, PRPS2, PSMA2, PSMA5, PSMA6, PSMB1, PSMB2, PSMB3, PSMB5, PSMC6, PSMD11, PSMD13, PSMG1, PSMG2, PTGES3, PUF60, QARS, QKI,
RAB10, RAB11B, RAB35, RAB5C, RAB7A, RAC1, RAE1, RALY, RAP1B, RAP2B, RBBP4, RBM12, RCC1, RCC2, RNH1, RPA1, RPA2, RPL10A, RPL12, RPL13A, RPL14, RPL15, RPL21, RPL23A, RPL24,
RPL27A, RPL28, RPL29, RPL31, RPL35, RPL36, RPL4, RPL5, RPL6, RPL7, RPL8, RPLP2, RPN1, RPS10, RPS15, RPS16, RPS23, RPS24, RPS25, RPS26, RPS6KA1, RPS6KA6, RPS7, RSU1, RTCB,
RTRAF, RUVBL2, SAR1A, SCRIB, SEC22B, SEC23B, SEC24C, SEC61B, SEPTIN2, SEPTIN9, SET, SF1, SF3A3, SF3B1, SGSM2, SIPA1, SLC25A1, SLC3A2, SMAP2, SMCHD1, SMN2, SNAP23, SND1, SNRNP70, SNRPA,
SNRPB, SNRPD3, SNRPE, SNU13, SPTBN1, SRI, SRP14, SRSF1, SRSF3, SRSF9, SSB, SSBP1, ST13, STIP1, STK3, STOM, STON2, STUB1, STX4, STXBP3, SUB1, SUPT5H, SYNCRIP, TARS1, TBK1,
TFAM, TFRC, TGM2, TK1, TKT, TLN1, TPM3, TPR, TRAP1, TTC9C, TTLL12, TUBB4B, TUBB6, U2AF1, UBC, UBE2L3, UBE2M, UBE2N, USP15, USP39, VAPA, VASP, VCL, VPS26A, VPS28,
VPS35, XPO1, XRCC5, XRCC6, YBX1, YES1, YTHDF2, YWHAB, YWHAE, YWHAG, YWHAH, YWHAQ, YWHAZ, ZNF384, ZW10, ZYX

Link: http://www.ncbi.nlm.nih.gov/gene/4354
